pilomotor reflex
Homo sapiens, Gene Ontology annotations

The reflex process in which the arrectores pilorum (hair follicle) muscles contract and cause the hair to stand erect.

Identifier: GO:0097195
Synonyms: goosebump reflex; horripilation; piloerection
Parent terms: is a reflex
Aspect: biological process
Evidence codes: IEA electronic annotation; ISS sequence or structural similarity

Genes annotated directly (2):
- ADRA1A (adrenoceptor alpha 1A): involved in, IEA
- HPN (hepsin): involved in, ISS
